Relations of Homo sapiens DRAM2 in MSigDB transcription factor motif sets, through Pathway Commons

DRAM2 has its expression controlled by ESRRA; FOXO4; HNF1A; LEF1; NR6A1; STAT5A.